protein phosphatase 4 complex
Schizosaccharomyces pombe, Gene Ontology annotations

A protein serine/threonine phosphatase complex formed by the catalytic subunit of protein phosphatase 4 plus one or more regulatory subunits.

Identifier: GO:0030289
Parent terms: is a protein serine/threonine phosphatase complex
Aspect: cellular component
Evidence codes: IBA biological aspect of ancestor; ISO sequence orthology

Genes annotated directly (2):
- pph3 (serine/threonine protein phosphatase): part of, ISO
- psy2 (serine/threonine protein phosphatase PP4 regulatory subunit 3 Psy2): part of, IBA
